peripheral vascular disease
Xenopus laevis, Alliance of Genome Resources disease annotations

A vascular disease that is characterized by obstruction of vessels not within the coronary, aortic arch vasculature, or brain.

Identifier: DOID:341
Synonyms: peripheral angiopathies; peripheral angiopathy; peripheral vascular diseases
Parent terms: is a vascular disease
Child terms with annotated genes: peripheral artery disease (21); Raynaud disease (12); diabetic angiopathy (186); telangiectasis (42); thromboangiitis obliterans (3); retinal vascular occlusion (20); renal artery disease (4); priapism (2)
Evidence codes: IEA electronic annotation

Associated genes (10):
- il6.L (interleukin 6 L homeolog): implicated via orthology, IEA based on IL6 (Hsa)
- tnfrsf11b.S (tumor necrosis factor receptor superfamily member 11b S homeolog): marker via orthology, IEA based on TNFRSF11B (Hsa)
- mbl2.L (mannose binding lectin 2 L homeolog): implicated via orthology, IEA based on MBL2 (Hsa)
- tnfrsf11b.L (tumor necrosis factor receptor superfamily member 11b L homeolog): marker via orthology, IEA based on TNFRSF11B (Hsa)
- adm.L (adrenomedullin L homeolog): marker via orthology, IEA based on ADM (Hsa)
- lipc.L (lipase C, hepatic type L homeolog): implicated via orthology, IEA based on LIPC (Hsa)
- il6.S (interleukin 6 S homeolog): implicated via orthology, IEA based on IL6 (Hsa)
- fas.S (Fas cell surface death receptor S homeolog): marker via orthology, IEA based on FAS (Hsa)
- adm.S (adrenomedullin S homeolog): marker via orthology, IEA based on ADM (Hsa)
- lipc.S (lipase C, hepatic type S homeolog): implicated via orthology, IEA based on LIPC (Hsa)

Further genes annotated to more specific terms (239):
a2m.S, ace.L, ace2.L, ace2.S, acp1.L, acp1.S, acvrl1.L, acvrl1.S, adipoq.L, adipoq.S, agt.L, agt.S, akr1b1.L, akr1b1.S, angpt1.L, angpt1.S, aoc3.L, aoc3.S, apoa4.L, apoa4.S, apob.L, apob.S, apoe.L, apoe.S, atm.L,
b2m.L, b2m.S, bax.L, bax.S, bcor.L, bcor.S, cald1.L, cald1.S, calu.L, calu.S, casp9.S, cat.2.L, cat.2.S, cat.3.L, cat.3.S, cat.L, ccl5.L, ccl5.S, ccn1.L, ccn1.S, cd28.L, cd28.S, cd40.L, cd40.S, cd40lg.L,
cd40lg.S, cdkal1.S, cenpc.L, cfb.L, cfb.S, cfh.L, cfh.S, clu.L, col5a2.L, col5a2.S, col6a3.L, col6a3.S, coro1c.L, coro1c.S, crp.2.L, crp.2.S, crp.4.L, crp.L, ctss.L, ctss.S, cxcl10.L, cxcl10.S, cxcl12.L, cxcl12.S, dab2ip.L,
dab2ip.S, dll4.L, dll4.S, edn1.L, edn1.S, egfr.L, egfr.S, eng.L, eng.S, enpp2.L, enpp2.S, epo.L, epo.S, f13a1.L, f13a1.S, f2.L, f2.S, f3.L, f3.S, f5.L, f7.S, faslg.L, faslg.S, fbn1.L, fbn1.S,
fermt1.L, fermt1.S, fgf2.L, fgf2.S, flt1.L, flt1.S, gc.S, gch1.L, gch1.S, gdf2.L, ggt1.L, ggt1.S, gh1.L, gh1.S, glo1.L, glo1.S, gpx1.L, gpx1.S, gsr.L, gstm1.S, gstt1.L, hdac4.L, hdac4.S, hgf.L, hgf.S,
hif1a.L, hif1a.S, hnrnpk.L, hnrnpk.S, ifng.L, ifng.S, igf1.L, igf1.S, igfbp1.L, igfbp1.S, il10.L, il10.S, il18.L, il18.S, il1b.L, il1b.S, il6r.L, il6r.S, ins.L, ins.S, itga2.L, itgb3.L, kdm1a.L, kdm1a.S, kdr.L,
kdr.S, lta.L, lta.S, map3k8.L, map3k8.S, mhc1-uaa.L, mmp14.L, mmp14.S, mmp2.S, mmp9.2.L, mmp9.2.S, mmp9.S, mre11.L, mthfr.L, mthfr.S, mysm1.L, ngf.L, ngf.S, nos3.L, nppa.L, nppa.S, npy.L, npy.S, npy2r.L, npy2r.S,
npy2rl.S, npy5r.L, npy5r.S, nutf2.L, p2ry12.L, p2ry12.S, pcna.L, pcna.S, pdgfb.L, pdgfb.S, pik3ca.L, pik3ca.S, pik3r5.L, pik3r5.S, plat.L, pnkp.S, proc.L, proc.S, ptpn1.L, ptpn1.S, rbp4.L, rbp4.S, serpine1.L, serpine1.S, serpinf1.L,
sgf29.L, sgf29.S, slit2.L, slit2.S, smad10.L, smad10.S, smad4.L, smad4.S, sod1.L, sod1.S, sod2.L, sod2.S, sod3.L, sod3.S, sox18.L, sox18.S, srsf6.L, srsf6.S, tgfb1.L, tgfb1.S, timm44.S, tnf.L, tnf.S, uts2.L, uts2.S,
vcam1.L, vcam1.S, vdr.L, vdr.S, vegfa.L, vegfa.S, vps26a.L, vps26a.S, vtn.L, vwf.L, wfs1.L, wfs1.S, xrcc1.L, xrcc1.S
